# FLUPHENAZINE

Organism: Homo sapiens
Source: DSigDB
Evidence: ChEMBL activity

Targets (6):
- DRD1 (dopamine receptor D1): Potency 446.7 nM
- TP53 (tumor protein p53): Potency 12589.3 nM
- CYP2D6 (cytochrome P450 family 2 subfamily D member 6 (gene/pseudogene)): AC50 630.96 nM; Potency 631.0 nM; AC50 1258.93 nM; Potency 1258.9 nM
- CYP1A2 (cytochrome P450 family 1 subfamily A member 2): AC50 2511.89 nM; AC50 1000.0 nM
- EHMT2 (euchromatic histone lysine methyltransferase 2): Potency 11220.2 nM
- CBX1 (chromobox 1): Potency 6.0 nM
